Organism: Homo sapiens
Source: miEAA, GO Annotations indirect mature

microRNAs (244):
hsa-miR-4668-5p, hsa-miR-6511a-5p, hsa-miR-187-3p, hsa-miR-548ac, hsa-miR-29b-3p, hsa-miR-4644, hsa-miR-6851-5p, hsa-miR-130b-3p, hsa-miR-190a-3p, hsa-miR-29a-3p, hsa-miR-764, hsa-miR-130a-3p, hsa-miR-6516-5p, hsa-miR-6787-3p, hsa-miR-765, hsa-miR-6511a-3p, hsa-miR-6769b-5p, hsa-miR-7154-3p, hsa-miR-3918, hsa-miR-6880-5p, hsa-miR-7849-3p, hsa-miR-5192, hsa-miR-223-3p, hsa-miR-3127-3p, hsa-miR-1247-3p,
hsa-miR-548ah-3p, hsa-miR-633, hsa-miR-4705, hsa-miR-4728-5p, hsa-miR-6752-5p, hsa-miR-6799-5p, hsa-miR-2682-5p, hsa-miR-125b-5p, hsa-miR-1910-3p, hsa-miR-3166, hsa-miR-145-5p, hsa-miR-218-5p, hsa-miR-410-3p, hsa-miR-548x-3p, hsa-miR-1304-5p, hsa-miR-19b-3p, hsa-miR-519d-3p, hsa-miR-30a-5p, hsa-miR-135b-5p, hsa-miR-16-5p, hsa-miR-5582-3p, hsa-miR-1207-5p, hsa-miR-4483, hsa-miR-6766-5p, hsa-miR-23b-3p,
hsa-miR-106b-5p, hsa-miR-18a-5p, hsa-miR-6878-5p, hsa-miR-6836-5p, hsa-miR-8068, hsa-miR-92a-2-5p, hsa-miR-128-3p, hsa-miR-3609, hsa-miR-4529-5p, hsa-miR-4693-3p, hsa-miR-301b-3p, hsa-miR-148a-3p, hsa-miR-186-5p, hsa-miR-4311, hsa-miR-500a-3p, hsa-miR-3680-3p, hsa-miR-6751-5p, hsa-miR-4306, hsa-miR-374a-5p, hsa-miR-6803-5p, hsa-miR-214-3p, hsa-miR-135a-5p, hsa-miR-548j-3p, hsa-miR-152-3p, hsa-miR-548aq-3p,
hsa-miR-378a-5p, hsa-miR-6893-5p, hsa-miR-103b, hsa-miR-4328, hsa-miR-6869-5p, hsa-miR-548h-3p, hsa-miR-335-5p, hsa-miR-4777-3p, hsa-miR-1253, hsa-miR-6511b-3p, hsa-miR-146a-5p, hsa-miR-494-3p, hsa-miR-363-5p, hsa-miR-4796-3p, hsa-miR-184, hsa-miR-6129, hsa-miR-2054, hsa-miR-939-5p, hsa-miR-3163, hsa-miR-3135b, hsa-miR-605-5p, hsa-miR-143-3p, hsa-miR-3912-3p, hsa-miR-5702, hsa-miR-125a-3p,
hsa-miR-4510, hsa-miR-3940-3p, hsa-miR-23a-3p, hsa-miR-3934-5p, hsa-miR-6785-5p, hsa-miR-3944-5p, hsa-miR-34a-5p, hsa-miR-505-3p, hsa-miR-3666, hsa-miR-6086, hsa-miR-21-5p, hsa-miR-26b-5p, hsa-miR-16-1-3p, hsa-miR-4771, hsa-miR-766-5p, hsa-miR-6790-3p, hsa-miR-3689d, hsa-miR-454-3p, hsa-miR-449c-5p, hsa-miR-181a-5p, hsa-miR-3614-3p, hsa-miR-6765-5p, hsa-miR-6760-5p, hsa-miR-377-5p, hsa-miR-7151-3p,
hsa-miR-455-3p, hsa-miR-6825-5p, hsa-miR-4999-5p, hsa-miR-4666a-3p, hsa-miR-491-5p, hsa-miR-34b-5p, hsa-miR-5692a, hsa-miR-520g-3p, hsa-miR-4516, hsa-miR-642a-5p, hsa-miR-4681, hsa-miR-640, hsa-miR-5703, hsa-miR-6745, hsa-miR-149-3p, hsa-miR-5580-5p, hsa-miR-548aj-3p, hsa-miR-1233-3p, hsa-miR-320a-3p, hsa-miR-6499-3p, hsa-miR-27a-3p, hsa-miR-20b-5p, hsa-miR-452-5p, hsa-miR-17-5p, hsa-miR-181b-5p,
hsa-miR-30c-5p, hsa-miR-4718, hsa-miR-1343-5p, hsa-miR-409-3p, hsa-miR-6821-3p, hsa-miR-29c-3p, hsa-miR-5687, hsa-miR-30b-5p, hsa-miR-6835-5p, hsa-miR-3202, hsa-miR-1225-3p, hsa-miR-6132, hsa-miR-125a-5p, hsa-miR-940, hsa-miR-4763-3p, hsa-miR-548bb-3p, hsa-miR-3150a-3p, hsa-miR-6895-5p, hsa-miR-7847-3p, hsa-miR-6134, hsa-miR-15a-3p, hsa-miR-106a-5p, hsa-miR-6808-5p, hsa-miR-6894-5p, hsa-miR-1276,
hsa-miR-3175, hsa-miR-1249-5p, hsa-miR-6127, hsa-miR-4753-5p, hsa-miR-181d-3p, hsa-miR-93-5p, hsa-miR-7844-5p, hsa-miR-301a-3p, hsa-miR-583, hsa-miR-15a-5p, hsa-miR-203a-3p, hsa-miR-10a-5p, hsa-miR-6763-5p, hsa-miR-19a-3p, hsa-miR-4295, hsa-miR-5682, hsa-miR-331-3p, hsa-miR-6769a-5p, hsa-miR-4537, hsa-miR-24-3p, hsa-miR-6842-5p, hsa-miR-7110-5p, hsa-miR-4477a, hsa-miR-548d-3p, hsa-miR-4506,
hsa-miR-5704, hsa-miR-6797-5p, hsa-miR-655-3p, hsa-miR-2113, hsa-miR-6083, hsa-miR-6883-5p, hsa-miR-1537-5p, hsa-miR-323b-3p, hsa-miR-155-3p, hsa-miR-374c-5p, hsa-miR-4717-5p, hsa-miR-6756-5p, hsa-miR-3922-5p, hsa-miR-6871-3p, hsa-miR-526b-3p, hsa-miR-4438, hsa-miR-146b-5p, hsa-miR-6130, hsa-miR-5197-3p, hsa-miR-6748-5p, hsa-let-7a-5p, hsa-miR-548am-3p, hsa-miR-548ah-5p, hsa-miR-7156-3p, hsa-miR-6756-3p,
hsa-miR-1293, hsa-miR-4434, hsa-miR-1273h-3p, hsa-miR-1827, hsa-miR-20a-5p, hsa-miR-148b-3p, hsa-miR-6807-5p, hsa-miR-15b-5p, hsa-miR-1295b-3p, hsa-miR-548ae-3p, hsa-miR-548z, hsa-miR-6854-5p, hsa-miR-4284, hsa-miR-185-5p, hsa-miR-221-3p, hsa-miR-216a-5p, hsa-miR-6133, hsa-miR-6736-3p, hsa-miR-520h

microRNA set: positive regulation of osteoclast differentiation (GO:0045672)
